GO term: high-affinity phosphate transmembrane transporter activity
Species: Candida tropicalis MYA-3404
Database: Gene Ontology annotations
Description: Enables the transfer of phosphate from one side of a membrane to the other. In high-affinity transport the transporter is able to bind the solute even if it is only present at very low concentrations.
Identifier: GO:0048249
Synonyms: high affinity phosphate transmembrane transporter activity
Parent terms: is a phosphate transmembrane transporter activity
Aspect: molecular function
Evidence codes: IEA electronic annotation

Genes annotated directly (2):
- PHO84 (phosphate transporter): enables, IEA
- PHO89 (Pho89p): enables, IEA
